SGK2 (serum/glucocorticoid regulated kinase 2)
Homo sapiens, KEA3, mentha library

Content: binding partners from mentha

Interacting proteins (18):
- APP (amyloid beta precursor protein)
- CCT3 (chaperonin containing TCP1 subunit 3)
- CCT4 (chaperonin containing TCP1 subunit 4)
- CCT5 (chaperonin containing TCP1 subunit 5)
- CCT6A (chaperonin containing TCP1 subunit 6A)
- CCT7 (chaperonin containing TCP1 subunit 7)
- CCT8 (chaperonin containing TCP1 subunit 8)
- DDX5 (DEAD-box helicase 5)
- FKBP5 (FKBP prolyl isomerase 5)
- HIRIP3 (HIRA interacting protein 3)
- HSP90AA1 (heat shock protein 90 alpha family class A member 1)
- HSP90AB1 (heat shock protein 90 alpha family class B member 1)
- IL3RA (interleukin 3 receptor subunit alpha)
- ILF3 (interleukin enhancer binding factor 3)
- NEDD4 (NEDD4 E3 ubiquitin protein ligase)
- NEDD4L (NEDD4 like E3 ubiquitin protein ligase)
- PMM2 (phosphomannomutase 2)
- TCP1 (t-complex 1)
